# plague

Organism: Homo sapiens
Source: Rat Genome Database disease ontology annotations
Evidence codes: EXP inferred from experiment; ISO sequence orthology

A primary bacterial infectious disease that results in infection, located in lymph node, located in vasculature or located in lungs, has material basis in Yersinia pestis, which is transmitted by oriental rat flea (Xenopsylla cheopis) infected by feeding on rodents and other mammals, transmitted by air, transmitted by direct contact or transmitted by ingestion of contaminated undercooked food.

Genes annotated directly (6):
- CCR5 (C-C motif chemokine receptor 5): resistance, ISO PMID:18703167
- CXCL1 (C-X-C motif chemokine ligand 1): ISO PMID:21356370
- IL17A (interleukin 17A): ISO PMID:20876291
- IL1B (interleukin 1 beta): ISO PMID:20565713
- MAVS (mitochondrial antiviral signaling protein): susceptibility, ISO PMID:25064677
- ERAP2 (endoplasmic reticulum aminopeptidase 2): EXP from CTD PMID:36261521

Identifier: DOID:3482
Synonyms: Black Plague; black plagues; Meningeal Plague; Meningeal Plagues; Pulmonic Plague; pulmonic plagues
Parent terms: is a primary bacterial infectious disease; is a Yersinia Infections
